Organism: Homo sapiens
Source: miEAA, miRPathDB GO Biological process mature

microRNAs (1):
- hsa-miR-1-3p

microRNA set: sphingolipid translocation
